Organism: Homo sapiens
Source: ChEA3 tissue library, muscle
Content: genes co-expressed with the factor in samples of this tissue

Co-expressed genes (300):
MDM4, ZBTB37, GPATCH2L, ATAD2B, KANSL1L, AGO3, RALGAPA1, MBD5, N4BP2L2, ASH1L, HYCC2, TET2, RP11-1023L17.1, VPS13C, ZNF814, RP11-9J18.1, BRWD1, PHC3, SHPRH, LCOR, INO80D, ANKRD36, LRIG2, AKAP9, BIRC6,
ZBTB20, USP34, ZNF264, MYO9A, SYNE1, ZNF44, KMT2C, ZNF141, CENPC, ICE2, CPLANE1, LRCH3, LNPEP, ANKRD12, CHD9, NAIP, NHLRC2, BPTF, SLC60A2, HOOK3, VPS13B, BCLAF3, EPC1, BLTP1, ALMS1,
SMAD2, ZNF782, MGA, UBN2, MKLN1, WDR7, ZNF280D, PIAS2, ZNF780B, AP3B2, ZNF233, HELZ, ZNF407, RICTOR, ATF7IP, SETD2, RP11-15J10.8, PHIP, MPV17L, NCOR1, ZNF283, PCDHGA8, CEP350, MED13, SSBP2,
TNRC6B, ZNF440, MAPKAPK5, VPS13A, ANKRD36C, BRD10, BRAF, NAA25, FANCC, ELF2, ANKAR, MLANA, ZNF791, DMD, ZNF573, ZNF546, TAS2R30, ANKRD36B, SCAF11, HMBOX1, CFLAR, VPS13D, ARHGEF12, ARID1B, UBR5,
GAPVD1, FBXL20, ZNF808, RAPGEF6, SPG11, DMXL1, MED13L, AC092881.1, SMG1P1, ARIH1, ZNF891, ZC3H6, KANSL1, ZNF548, SNX29P2, FMO5, CRYBG3, RAB11FIP1P1, RP11-454F8.2, RP11-274B21.1, BMPR1A, SMG1P5, ARID2, DOP1A, ABCC9,
RP11-453N18.1, SCAI, CARF, ZNF587, ZNF529, DPH6, LONP2, SCAF8, PLEKHM3, SLC25A16, KIAA0825, MDN1, CCDC66, ATG2B, ZNF483, FAM135A, ELK4, TPRXL, SIDT1, ZBTB25, BMS1P1, HIPK3, NFIA, ZNF460, ZNF431,
RP11-33B1.1, THADA, ZNF292, GABPB2, ZNF506, ARFGEF1, LHFPL5, HERC1, CATSPER2, ICA1L, POU2F1, GDAP2, AC000367.1, CRLF3, TIGD1, RP11-386I23.1, TYW5, ZNF721, SMG1, TAF1, RIF1, MON2, TUT4, ZFP14, SENP6,
RPS6KA5, HERC2P9, ZNF587B, ZNF91, TCP11L2, INPP5B, NOL9, ARL17B, PCDHGB8P, TULP4, ZNF844, CD160, FRYL, GPR18, LINS1, RRP8, ZNF674, HECTD4, RC3H1, ZNF549, RALGAPA1P1, CARINH, NR2C2, RP11-484L7.2, CROCCP3,
ZNF383, RP11-124L9.1, ZNF445, APC, ERCC6L2, USF3, GK5, PCM1, MTPAP, ERBIN, PPP6R3, RP11-568K15.1, MLH3, SMG1P3, KMT2E, SGK3, NRDE2, DICER1, SMG1P4, ZNF776, NBEAL1, ZNF236, DLEU1, KCNRG, PCNX1,
ANKLE1, ZNF430, ZNF507, RTTN, NKTR, ZNF268, ZNF234, ZNF652, SANBR, KMT2A, CSPG4P12, BDP1, ZNF250, GPR155, SNX13, ZNF660, MGAT4A, ROCK2, ZNF644, WDFY3, ELMO1, CCDC144BP, MYCBP2, ATP6V0A2, KAT6A,
NIPBL, USP37, ZNF774, RP11-124L9.2, USP15, CIITA, MAP3K2, ANKRD17, CEP192, ARHGAP5, CHD2, INTS6, PIK3C3, PTBP2, MRPL42, RSBN1L, MRTFB, AC024560.3, PCF11, PREX2, PCDHGA6, RP11-176H8.1, ZNF568, PPP1R9A, ZNF638,
ANGEL2, ACOT11, ZNF441, ANKRD44, SETX, ATXN7, DENND4C, DGKG, EPB41L4A, CTD-2026D20.3, RFX3, PTPRQ, PEX26, DNHD1, ZNF8, PKD2L2, AL354822.1, CASP10, USP49, NF1, NCOA2, ZNF552, C2orf92, BCAS3, HYKK

Transcription factor: BAZ2B (bromodomain adjacent to zinc finger domain 2B)
